Relations of Saccharomyces cerevisiae UBA1 in curated interaction databases, through Pathway Commons

UBA1 interacts with CCT6 (IntAct) [PMID 19536198]; CCT8 (IntAct) [PMID 19536198]; CDC34 (BioGRID) [PMID 12861024, 17114057, 22949505]; CMD1 (IntAct/BioGRID) [PMID 11805837]; GGA1 (IntAct) [PMID 20150893]; NAB2 (BioGRID) [PMID 19840948]; NUP133 (IntAct/BioGRID) [PMID 16554755]; RAX2 (IntAct/BioGRID) [PMID 16554755]; RPN1 (BioGRID) [PMID 18757749]; SSA1 (IntAct) [PMID 19536198]; SSA2 (IntAct) [PMID 16429126, 19536198]; UBR2 (IntAct) [PMID 18070918].